PMC3564263-msb201265-s8.xls-Down-regulated genes-Endocytosis
Homo sapiens, Enrichr library Rummagene signatures

Study: PMC3564263
Set type: gene sets mined from supplementary tables of open-access papers
Resource: https://rummagene.com/

Labelled down (78):
- PIK3CA (phosphatidylinositol-4,5-bisphosphate 3-kinase catalytic subunit alpha)
- MRAS (muscle RAS oncogene homolog)
- M6PR (mannose-6-phosphate receptor, cation dependent)
- CRB3 (crumbs cell polarity complex component 3)
- AP3S2 (adaptor related protein complex 3 subunit sigma 2)
- SAG (S-antigen visual arrestin)
- TOM1L2 (target of myb1 like 2 membrane trafficking protein)
- TSC2 (TSC complex subunit 2)
- SNX18 (sorting nexin 18)
- ACTB (actin beta)
- ARHGEF1 (Rho guanine nucleotide exchange factor 1)
- DOCK5 (dedicator of cytokinesis 5)
- RABL3 (RAB, member of RAS oncogene family like 3)
- ACTR1A (actin related protein 1A)
- DNM2 (dynamin 2)
- SCAMP4 (secretory carrier membrane protein 4)
- CSNK1D (casein kinase 1 delta)
- AP1M2 (adaptor related protein complex 1 subunit mu 2)
- RAB11B (RAB11B, member RAS oncogene family)
- SLC37A3 (solute carrier family 37 member 3)
- SNX30 (sorting nexin family member 30)
- AP4M1 (adaptor related protein complex 4 subunit mu 1)
- MCOLN1 (mucolipin TRP cation channel 1)
- RAB12 (RAB12, member RAS oncogene family)
- ITSN2 (intersectin 2)
- STX4 (syntaxin 4)
- SNX6 (sorting nexin 6)
- AP3M1 (adaptor related protein complex 3 subunit mu 1)
- ACTL6A (actin like 6A)
- SCAMP2 (secretory carrier membrane protein 2)
- AP2S1 (adaptor related protein complex 2 subunit sigma 1)
- RAB18 (RAB18, member RAS oncogene family)
- SCAMP5 (secretory carrier membrane protein 5)
- SNX2 (sorting nexin 2)
- STX7 (syntaxin 7)
- RAB5B (RAB5B, member RAS oncogene family)
- CORO1C (coronin 1C)
- WDFY2 (WD repeat and FYVE domain containing 2)
- EHD1 (EH domain containing 1)
- GGA2 (golgi associated, gamma adaptin ear containing, ARF binding protein 2)
- GAPVD1 (GTPase activating protein and VPS9 domains 1)
- VRK2 (VRK serine/threonine kinase 2)
- COPB2 (coat protein complex I subunit beta 2)
- RNF5 (ring finger protein 5)
- RAP1A (RAP1A, member of RAS oncogene family)
- LOXL3 (lysyl oxidase like 3)
- AP2M1 (adaptor related protein complex 2 subunit mu 1)
- NRAS (NRAS proto-oncogene, GTPase)
- RAC1 (Rac family small GTPase 1)
- STX3 (syntaxin 3)
- ACTG1 (actin gamma 1)
- CSNK1G1 (casein kinase 1 gamma 1)
- AP2A2 (adaptor related protein complex 2 subunit alpha 2)
- ITSN1 (intersectin 1)
- ACTR1B (actin related protein 1B)
- SNX3 (sorting nexin 3)
- EPS15L1 (epidermal growth factor receptor pathway substrate 15 like 1)
- WDFY1 (WD repeat and FYVE domain containing 1)
- TM9SF4 (transmembrane 9 superfamily member 4)
- CSNK1E (casein kinase 1 epsilon)
- SNX27 (sorting nexin 27)
- RAB5C (RAB5C, member RAS oncogene family)
- EPN2 (epsin 2)
- ACTR8 (actin related protein 8)
- RAB2A (RAB2A, member RAS oncogene family)
- STAM2 (signal transducing adaptor molecule 2)
- IGF2R (insulin like growth factor 2 receptor)
- TPTEP2-CSNK1E (TPTEP2-CSNK1E readthrough)
- CLINT1 (clathrin interactor 1)
- CDC42 (cell division cycle 42)
- RAMP2 (receptor activity modifying protein 2)
- RND2 (Rho family GTPase 2)
- GAK (cyclin G associated kinase)
- AP4E1 (adaptor related protein complex 4 subunit epsilon 1)
- RAB8A (RAB8A, member RAS oncogene family)
- RAB14 (RAB14, member RAS oncogene family)
- SNX5 (sorting nexin 5)
- AP1S1 (adaptor related protein complex 1 subunit sigma 1)
